ESCRT III complex disassembly
Bos taurus, Gene Ontology annotations

The disaggregation of an ESCRT III complex into its constituent components.

Identifier: GO:1904903
Parent terms: is a ESCRT complex disassembly
Aspect: biological process
Evidence codes: IEA electronic annotation

Genes annotated directly (1):
- VPS4B (vacuolar protein sorting 4 homolog B): involved in, IEA
